microRNA set: Trib1
Species: Mus musculus
Database: miEAA, NPInter mature

microRNAs (18):
mmu-miR-568, mmu-miR-717, mmu-miR-339-3p, mmu-miR-382-3p, mmu-miR-654-3p, mmu-miR-23b-3p, mmu-miR-883a-3p, mmu-miR-1942, mmu-miR-707, mmu-miR-669f-3p, mmu-miR-425-3p, mmu-miR-760-3p, mmu-miR-421-3p, mmu-miR-218-2-3p, mmu-miR-18a-3p, mmu-miR-23a-3p, mmu-miR-1954, mmu-miR-666-3p
